death receptor agonist activity
Mus musculus, Gene Ontology annotations

Interacting with a death receptor such that the proportion of death receptors in an active form is increased. Ligand binding to a death receptor often induces a conformational change to activate the receptor.

Identifier: GO:0038177
Synonyms: death receptor activator activity
Parent terms: is a receptor ligand activity
Aspect: molecular function
Evidence codes: ISO sequence orthology; ISS sequence or structural similarity

Genes annotated directly (4):
- Eda (ectodysplasin-A): enables, ISS; ISO
- Hspa1a (heat shock protein family A (Hsp70) member 1A): enables, ISO
- Ngf (nerve growth factor): enables, ISO
- Tnf (tumor necrosis factor): enables, ISO
